PMC5742522-peerj-05-4214-s007.xlsx-Sheet1-Donor Medial Rectus MR Vs Donor Lateral Rectus LR NR3C2
Homo sapiens, Enrichr library Rummagene transcription factors

Study: PMC5742522
Set type: gene sets mined from supplementary tables of open-access papers
Resource: https://rummagene.com/

Genes (75):
- A2M (alpha-2-macroglobulin)
- AKT1 (AKT serine/threonine kinase 1)
- AKT2 (AKT serine/threonine kinase 2)
- APOA1 (apolipoprotein A1)
- BDNF (brain derived neurotrophic factor)
- BMP4 (bone morphogenetic protein 4)
- BMP8A (bone morphogenetic protein 8a)
- BMP8B (bone morphogenetic protein 8b)
- C3 (complement C3)
- CCN2 (cellular communication network factor 2)
- CNTF (ciliary neurotrophic factor)
- CNTFR (ciliary neurotrophic factor receptor)
- CNTN1 (contactin 1)
- CRP (C-reactive protein)
- CXCR4 (C-X-C motif chemokine receptor 4)
- DCX (doublecortin)
- DDR2 (discoidin domain receptor tyrosine kinase 2)
- EDN1 (endothelin 1)
- ERBB2 (erb-b2 receptor tyrosine kinase 2)
- FGF4 (fibroblast growth factor 4)
- FOXO1 (forkhead box O1)
- FOXO3 (forkhead box O3)
- GDF5 (growth differentiation factor 5)
- GDF9 (growth differentiation factor 9)
- GDNF (glial cell derived neurotrophic factor)
- GSK3A (glycogen synthase kinase 3 alpha)
- GSK3B (glycogen synthase kinase 3 beta)
- HSPB1 (heat shock protein family B (small) member 1)
- ICAM1 (intercellular adhesion molecule 1)
- IFNG (interferon gamma)
- IL10 (interleukin 10)
- IL10RA (interleukin 10 receptor subunit alpha)
- IL1A (interleukin 1 alpha)
- IL1B (interleukin 1 beta)
- IL2 (interleukin 2)
- IL6 (interleukin 6)
- IL6R (interleukin 6 receptor)
- IL7 (interleukin 7)
- MIF (macrophage migration inhibitory factor)
- MMP1 (matrix metallopeptidase 1)
- MMP2 (matrix metallopeptidase 2)
- MMP9 (matrix metallopeptidase 9)
- MUSK (muscle associated receptor tyrosine kinase)
- MYF5 (myogenic factor 5)
- MYOD1 (myogenic differentiation 1)
- NGF (nerve growth factor)
- NGFR (nerve growth factor receptor)
- NODAL (nodal growth differentiation factor)
- NOTCH1 (notch receptor 1)
- NOTCH2 (notch receptor 2)
- NPFFR2 (neuropeptide FF receptor 2)
- NPY1R (neuropeptide Y receptor Y1)
- NRCAM (neuronal cell adhesion molecule)
- NRG1 (neuregulin 1)
- NRG4 (neuregulin 4)
- NTRK1 (neurotrophic receptor tyrosine kinase 1)
- NTRK2 (neurotrophic receptor tyrosine kinase 2)
- OLIG2 (oligodendrocyte transcription factor 2)
- PAX3 (paired box 3)
- PAX6 (paired box 6)
- PAX7 (paired box 7)
- PHOX2A (paired like homeobox 2A)
- PHOX2B (paired like homeobox 2B)
- PRKAG1 (protein kinase AMP-activated non-catalytic subunit gamma 1)
- PTGER2 (prostaglandin E receptor 2)
- SERPINA3 (serpin family A member 3)
- SLIT2 (slit guidance ligand 2)
- SPP1 (secreted phosphoprotein 1)
- STAT3 (signal transducer and activator of transcription 3)
- TGFB1 (transforming growth factor beta 1)
- TIMP1 (TIMP metallopeptidase inhibitor 1)
- TIMP2 (TIMP metallopeptidase inhibitor 2)
- TNF (tumor necrosis factor)
- VCAM1 (vascular cell adhesion molecule 1)
- VEGFA (vascular endothelial growth factor A)
